Transcription factor: TEAD1 (TEA domain transcription factor 1) (part 1 of 4)
Species: Homo sapiens
Database: TFLink, small- and large-scale evidence

Targets (12734):
A1CF, A2M, A2ML1, A4GALT, AAAS, AACS, AADAT, AAGAB, AAK1, AAMDC, AAMP, AANAT, AAR2, AARS1, AARS2, AARSD1, AASDH, AASS, AATF, ABCA10, ABCA2, ABCA3, ABCA4, ABCA5, ABCA6,
ABCA7, ABCA9, ABCB1, ABCB10, ABCB5, ABCB6, ABCB7, ABCB8, ABCB9, ABCC10, ABCC11, ABCC12, ABCC2, ABCC3, ABCC4, ABCC5, ABCC6, ABCC8, ABCD2, ABCD3, ABCD4, ABCE1, ABCF1, ABCF2, ABCF3,
ABCG1, ABCG2, ABCG4, ABHD1, ABHD10, ABHD11, ABHD12, ABHD13, ABHD14A, ABHD14A-ACY1, ABHD14B, ABHD16A, ABHD17A, ABHD17B, ABHD17C, ABHD18, ABHD2, ABHD3, ABHD5, ABHD6, ABHD8, ABI1, ABI2, ABITRAM, ABL1,
ABL2, ABLIM1, ABLIM2, ABLIM3, ABR, ABRACL, ABRAXAS1, ABRAXAS2, ABT1, ABTB1, ABTB2, ABTB3, ACAA1, ACAA2, ACACA, ACACB, ACAD10, ACAD11, ACAD8, ACAD9, ACADM, ACADS, ACADSB, ACADVL, ACAN,
ACAP1, ACAP2, ACAP3, ACAT1, ACAT2, ACBD3, ACBD4, ACBD5, ACBD6, ACBD7, ACCS, ACD, ACE, ACE2, ACER2, ACHE, ACIN1, ACKR2, ACKR4, ACLY, ACMSD, ACO2, ACOT1, ACOT11, ACOT13,
ACOT2, ACOT4, ACOT6, ACOT7, ACOT9, ACOX1, ACOX2, ACOX3, ACP1, ACP2, ACP6, ACP7, ACSBG1, ACSBG2, ACSF2, ACSF3, ACSL1, ACSL3, ACSL5, ACSL6, ACSM1, ACSM3, ACSS1, ACSS2, ACSS3,
ACTA1, ACTA2, ACTB, ACTBL2, ACTC1, ACTG1, ACTL6A, ACTL6B, ACTL7B, ACTMAP, ACTN1, ACTN2, ACTN3, ACTN4, ACTR10, ACTR1A, ACTR1B, ACTR2, ACTR3, ACTR3B, ACTR3C, ACTR5, ACTR6, ACTR8, ACTRT3,
ACVR1, ACVR1B, ACVR2A, ACY1, ACY3, ACYP1, ACYP2, ADA, ADAD2, ADAM10, ADAM11, ADAM15, ADAM17, ADAM19, ADAM2, ADAM22, ADAM28, ADAM29, ADAM9, ADAMTS1, ADAMTS12, ADAMTS14, ADAMTS15, ADAMTS16, ADAMTS17,
ADAMTS18, ADAMTS6, ADAMTSL1, ADAMTSL2, ADAMTSL3, ADAMTSL4, ADAMTSL5, ADAP1, ADAP2, ADAR, ADARB1, ADAT1, ADAT2, ADAT3, ADCK1, ADCK2, ADCK5, ADCY10, ADCY3, ADCY5, ADCY6, ADCY9, ADD1, ADD3, ADGRA3,
ADGRB2, ADGRB3, ADGRD1, ADGRE2, ADGRE3, ADGRE5, ADGRF1, ADGRF2P, ADGRF3, ADGRF4, ADGRF5, ADGRG1, ADGRG2, ADGRG3, ADGRG6, ADGRL1, ADGRL2, ADGRL3, ADGRV1, ADH1A, ADH1C, ADH5, ADH6, ADH7, ADHFE1,
ADI1, ADIPOQ, ADIPOR1, ADIPOR2, ADK, ADM, ADNP, ADNP2, ADORA1, ADPGK, ADPRH, ADPRHL1, ADPRM, ADPRS, ADRA1A, ADRA1D, ADRA2B, ADRB3, ADRM1, ADSL, ADSS1, ADSS2, ADTRP, AEBP1, AEBP2,
AEN, AFAP1, AFAP1L1, AFAP1L2, AFDN, AFF1, AFF4, AFG1L, AFG2A, AFG2B, AFG3L2, AFM, AFMID, AFP, AFTPH, AGA, AGAP1, AGAP3, AGAP5, AGBL3, AGBL5, AGER, AGFG1, AGGF1, AGK,
AGL, AGMAT, AGO2, AGO3, AGO4, AGPAT1, AGPAT2, AGPAT3, AGPAT4, AGPAT5, AGPS, AGR2, AGRN, AGRP, AGT, AGTPBP1, AGXT, AGXT2, AHCTF1, AHCY, AHCYL1, AHCYL2, AHDC1, AHI1, AHNAK,
AHNAK2, AHR, AHRR, AHSA2P, AHSG, AIDA, AIF1, AIF1L, AIFM1, AIFM2, AIG1, AIMP1, AIMP2, AIP, AIRIM, AJAP1, AJM1, AJUBA, AK1, AK2, AK4, AK5, AK6, AK7, AKAP1,
AKAP10, AKAP11, AKAP13, AKAP19, AKAP3, AKAP4, AKAP6, AKAP7, AKAP8, AKAP8L, AKAP9, AKIP1, AKIRIN1, AKIRIN2, AKNAD1, AKR1A1, AKR1B1, AKR1B15, AKR1C1, AKR1C3, AKR1C4, AKR1D1, AKR7A2, AKT1, AKT1S1,
AKT2, AKT3, AKTIP, ALAD, ALAS1, ALB, ALCAM, ALDH16A1, ALDH18A1, ALDH1A1, ALDH1A2, ALDH1A3, ALDH1B1, ALDH1L2, ALDH2, ALDH3A1, ALDH3A2, ALDH3B1, ALDH3B2, ALDH4A1, ALDH5A1, ALDH6A1, ALDH7A1, ALDH9A1, ALDOA,
ALDOC, ALG1, ALG10, ALG10B, ALG11, ALG12, ALG13, ALG14, ALG1L1P, ALG2, ALG3, ALG5, ALG8, ALG9, ALKBH1, ALKBH2, ALKBH3, ALKBH4, ALKBH5, ALKBH6, ALKBH8, ALMS1, ALOX12B, ALOX5AP, ALOXE3,
ALPK1, ALPK2, ALPL, ALPP, ALS2, ALS2CL, ALYREF, AMACR, AMBP, AMBRA1, AMD1, AMDHD1, AMFR, AMHR2, AMIGO2, AMMECR1, AMMECR1L, AMN, AMN1, AMOTL1, AMOTL2, AMPD1, AMPD2, AMPD3, AMPH,
AMT, AMY2B, AMZ1, AMZ2, ANAPC1, ANAPC10, ANAPC11, ANAPC13, ANAPC16, ANAPC2, ANAPC4, ANAPC5, ANGEL1, ANGEL2, ANGPT1, ANGPTL1, ANGPTL3, ANGPTL4, ANGPTL8, ANK1, ANK2, ANK3, ANKDD1A, ANKEF1, ANKFN1,
ANKFY1, ANKH, ANKHD1, ANKHD1-EIF4EBP3, ANKIB1, ANKK1, ANKLE2, ANKMY1, ANKMY2, ANKRA2, ANKRD1, ANKRD10, ANKRD11, ANKRD12, ANKRD13A, ANKRD13B, ANKRD13C, ANKRD13C-DT, ANKRD13D, ANKRD16, ANKRD17, ANKRD18A, ANKRD18B, ANKRD2, ANKRD23,
ANKRD24, ANKRD27, ANKRD28, ANKRD29, ANKRD33B, ANKRD34A, ANKRD35, ANKRD36, ANKRD36B, ANKRD36C, ANKRD37, ANKRD39, ANKRD40, ANKRD42, ANKRD44, ANKRD46, ANKRD49, ANKRD50, ANKRD52, ANKRD53, ANKRD54, ANKRD55, ANKRD6, ANKRD62, ANKRD65,
ANKRD9, ANKS1B, ANKS3, ANKS4B, ANKS6, ANKUB1, ANKZF1, ANLN, ANO10, ANO2, ANO3, ANO6, ANO8, ANP32A, ANP32B, ANP32E, ANTKMT, ANTXR2, ANTXRL, ANXA1, ANXA10, ANXA11, ANXA2, ANXA2R, ANXA3,
ANXA4, ANXA6, ANXA7, ANXA8, ANXA9, AOAH, AOC1, AOC3, AOPEP, AOX1, AP1AR, AP1B1, AP1G1, AP1G2, AP1M1, AP1M2, AP1S2, AP1S3, AP2A1, AP2A2, AP2B1, AP2M1, AP2S1, AP3B1, AP3B2,
AP3D1, AP3M1, AP3M2, AP3S1, AP3S2, AP4B1, AP4E1, AP4M1, AP4S1, AP5B1, AP5M1, AP5S1, AP5Z1, APAF1, APBA1, APBA2, APBA3, APBB1, APBB2, APBB3, APC2, APCDD1L, APEH, APEX1, APH1B,
API5, APIP, APLF, APLP1, APLP2, APMAP, APOA1, APOA2, APOA5, APOB, APOBEC1, APOBEC3B, APOBEC3C, APOBEC3D, APOBEC4, APOC3, APOD, APOE, APOF, APOH, APOL1, APOL2, APOLD1, APOO, APP,
APPBP2, APPL1, APPL2, APRT, APTX, AQP1, AQP3, AQP5, AQP7, AQR, ARAF, ARAP1, ARAP2, ARAP3, ARB2A, ARCN1, AREG, AREL1, ARF1, ARF3, ARF4, ARF5, ARF6, ARFGAP1, ARFGEF1,
ARFGEF2, ARFIP1, ARFIP2, ARFRP1, ARG2, ARGLU1, ARHGAP1, ARHGAP10, ARHGAP11B, ARHGAP12, ARHGAP15, ARHGAP17, ARHGAP18, ARHGAP19, ARHGAP21, ARHGAP22, ARHGAP23, ARHGAP24, ARHGAP25, ARHGAP26, ARHGAP27, ARHGAP28, ARHGAP31, ARHGAP32, ARHGAP33,
ARHGAP35, ARHGAP4, ARHGAP40, ARHGAP45, ARHGAP5, ARHGAP6, ARHGAP8, ARHGDIA, ARHGDIB, ARHGEF1, ARHGEF10, ARHGEF10L, ARHGEF11, ARHGEF12, ARHGEF16, ARHGEF17, ARHGEF18, ARHGEF2, ARHGEF25, ARHGEF26, ARHGEF28, ARHGEF3, ARHGEF37, ARHGEF38, ARHGEF39,
ARHGEF4, ARHGEF40, ARHGEF7, ARHGEF9, ARID1A, ARID1B, ARID2, ARID3A, ARID3B, ARID4A, ARID4B, ARID5A, ARID5B, ARIH1, ARIH2, ARIH2OS, ARK2C, ARK2N, ARL1, ARL13B, ARL14, ARL14EP, ARL14EPL, ARL15, ARL16,
ARL17A, ARL2, ARL2-SNX15, ARL2BP, ARL3, ARL4A, ARL4D, ARL5A, ARL5B, ARL6, ARL6IP1, ARL6IP4, ARL6IP5, ARL6IP6, ARL8A, ARL8B, ARLN, ARMC1, ARMC10, ARMC12, ARMC5, ARMC6, ARMC7, ARMC8, ARMC9,
ARMCX5, ARMCX6, ARMH1, ARMH2, ARMH3, ARMH4, ARMS2, ARNT, ARNT2, ARPC1A, ARPC1B, ARPC2, ARPC3, ARPC4, ARPC4-TTLL3, ARPC5, ARPC5L, ARPIN, ARPIN-AP3S2, ARPP19, ARPP21, ARRB1, ARRB2, ARRDC1, ARRDC2,
ARRDC3, ARRDC4, ARSB, ARSD, ARSF, ARSG, ARSI, ARSJ, ARSK, ARSL, ART4, ARTN, ARV1, ARVCF, ARX, AS3MT, ASAH1, ASAH2B, ASAP1, ASAP3, ASB1, ASB13, ASB3, ASB6, ASB7,
ASB9, ASCC1, ASCC2, ASCL2, ASDURF, ASF1A, ASF1B, ASGR1, ASH1L, ASH2L, ASMTL, ASNS, ASNSD1, ASPG, ASPH, ASPHD1, ASPM, ASPN, ASPSCR1, ASS1, ASTE1, ASTN1, ASTN2, ASXL1, ASXL2,
ASXL3, ASZ1, ATAD1, ATAD2, ATAD2B, ATAD3A, ATAD3B, ATAD3C, ATAD5, ATAT1, ATE1, ATF1, ATF2, ATF3, ATF4, ATF5, ATF6, ATF7, ATF7-NPFF, ATF7IP, ATF7IP2, ATG10, ATG101, ATG12, ATG13,
ATG14, ATG16L1, ATG16L2, ATG2B, ATG3, ATG4B, ATG4C, ATG4D, ATG5, ATG7, ATG9A, ATG9B, ATIC, ATL1, ATL2, ATM, ATMIN, ATN1, ATOH8, ATOSA, ATOSB, ATOX1, ATP10A, ATP10B, ATP10D,
ATP11A, ATP11B, ATP11C, ATP13A1, ATP13A2, ATP13A3, ATP13A4, ATP1A1, ATP1A3, ATP1B1, ATP1B3, ATP2A1, ATP2A2, ATP2B1, ATP2B4, ATP2C1, ATP2C2, ATP4A, ATP5F1A, ATP5F1B, ATP5F1C, ATP5F1D, ATP5F1E, ATP5IF1, ATP5MC1,
ATP5MC2, ATP5MC3, ATP5ME, ATP5MF, ATP5MF-PTCD1, ATP5MG, ATP5MJ, ATP5MK, ATP5PB, ATP5PD, ATP5PF, ATP6AP1, ATP6AP2, ATP6V0A1, ATP6V0A2, ATP6V0A4, ATP6V0B, ATP6V0C, ATP6V0D1, ATP6V0D2, ATP6V0E1, ATP6V0E2, ATP6V1A, ATP6V1B1, ATP6V1B2,
ATP6V1D, ATP6V1E1, ATP6V1E2, ATP6V1F, ATP6V1G1, ATP6V1G2, ATP6V1G2-DDX39B, ATP6V1H, ATP7B, ATP8B2, ATP8B3, ATP8B4, ATP9B, ATPAF1, ATPAF2, ATPSCKMT, ATR, ATRAID, ATRIP, ATRN, ATXN1, ATXN10, ATXN1L, ATXN2, ATXN2L,
ATXN3, ATXN7, ATXN7L1, ATXN7L3, ATXN7L3B, AUNIP, AUP1, AURKA, AURKAIP1, AURKB, AUTS2, AVEN, AVL9, AVPI1, AVPR2, AXDND1, AXIN1, AXIN2, AXL, AZGP1, AZI2, AZIN1, AZIN2, AZU1, B2M,
B3GALNT1, B3GALNT2, B3GALT4, B3GALT5, B3GALT6, B3GAT3, B3GNT2, B3GNT3, B3GNT4, B3GNT5, B4GALNT1, B4GALNT2, B4GALNT3, B4GALNT4, B4GALT2, B4GALT3, B4GALT4, B4GALT5, B4GALT6, B4GAT1, B9D1, BAALC, BABAM1, BABAM2, BACE1,
BACH1, BACH2, BAD, BAG1, BAG2, BAG3, BAG4, BAG5, BAG6, BAHCC1, BAHD1, BAIAP2, BAIAP2L1, BAIAP3, BAK1, BANF1, BANK1, BANP, BAP1, BAP18, BARD1, BARHL1, BARX1, BASP1, BATF,
BATF2, BATF3, BAX, BAZ1B, BAZ2A, BAZ2B, BBC3, BBIP1, BBLN, BBOF1, BBOX1, BBS1, BBS10, BBS2, BBS4, BBS5, BBX, BCAM, BCAP29, BCAR1, BCAR3, BCAS2, BCAS3, BCAS4, BCAT1,
BCAT2, BCCIP, BCDIN3D, BCHE, BCKDHA, BCKDHB, BCKDK, BCL10, BCL2, BCL2A1, BCL2L1, BCL2L11, BCL2L12, BCL2L13, BCL2L14, BCL2L2, BCL3, BCL6, BCL6B, BCL7B, BCL7C, BCL9, BCL9L, BCLAF1, BCO1,
BCO2, BCOR, BCORL1, BCR, BCS1L, BDH1, BDH2, BDKRB1, BDNF, BDP1, BECN1, BEGAIN, BEND5, BEND6, BEND7, BEST1, BEST2, BEST3, BET1, BET1L, BFAR, BFSP1, BFSP2, BGN, BHLHA15,
BHLHE23, BHLHE40, BICD1, BICD2, BICDL1, BICDL2, BICRA, BICRAL, BID, BIK, BIN1, BIN2, BIN3, BIRC2, BIRC5, BIRC6, BIRC7, BIVM, BKGD, BLCAP, BLM, BLMH, BLNK, BLOC1S1, BLOC1S2,
BLOC1S3, BLOC1S5, BLOC1S5-TXNDC5, BLOC1S6, BLTP1, BLTP2, BLTP3A, BLVRA, BLZF1, BMAL1, BMAL2, BMERB1, BMF, BMI1, BMP1, BMP2K, BMP3, BMP6, BMP7, BMP8B, BMPER, BMPR1A, BMPR1B, BMPR2, BMS1,
BMX, BNC1, BNC2, BNIP1, BNIP2, BNIP3L, BOC, BOD1, BOD1L1, BOK, BOLA1, BOLA3, BOP1, BORA, BORCS5, BORCS7, BORCS7-ASMT, BORCS8, BPHL, BPI, BPIFB1, BPIFB4, BPIFC, BPNT1, BPNT2,
BPTF, BRAF, BRAP, BRAT1, BRCA1, BRCA2, BRD1, BRD10, BRD2, BRD3, BRD4, BRD8, BRD9, BRF1, BRF2, BRI3, BRI3BP, BRICD5, BRIP1, BRIX1, BRK1, BRME1, BRMS1, BRMS1L, BROX,
BRPF1, BRPF3, BRSK1, BRSK2, BRWD1, BRWD3, BSCL2, BSDC1, BSG, BSN, BSPRY, BST1, BST2, BTAF1, BTBD1, BTBD16, BTBD17, BTBD18, BTBD19, BTBD2, BTBD3, BTBD6, BTBD7, BTBD9, BTC,
BTD, BTF3, BTG1, BTG2, BTK, BTLA, BTN2A1, BTN2A2, BTN3A1, BTN3A2, BTN3A3, BTNL9, BTRC, BUB1, BUB1B, BUB3, BUD13, BUD23, BUD31, BYSL, BZW1, BZW2, C10orf143, C10orf67, C10orf71,
C10orf90, C11orf16, C11orf24, C11orf52, C11orf65, C11orf68, C11orf71, C11orf91, C11orf97, C11orf98, C12orf42, C12orf43, C12orf57, C12orf60, C12orf71, C12orf76, C13orf46, C14orf119, C15orf40, C15orf61, C15orf62, C16orf46, C16orf95, C16orf96, C17orf100,
C17orf58, C17orf75, C18orf21, C18orf32, C18orf54, C19orf12, C19orf25, C19orf33, C19orf38, C19orf44, C19orf47, C19orf48P, C19orf53, C19orf73, C19orf81, C1D, C1GALT1, C1GALT1C1, C1GALT1C1L, C1orf105, C1orf116, C1orf122, C1orf159, C1orf167, C1orf174,
C1orf198, C1orf21, C1orf35, C1orf50, C1orf52, C1orf53, C1QA, C1QBP, C1QL4, C1QTNF1, C1QTNF12, C1QTNF6, C1QTNF7, C1QTNF9, C1R, C1RL, C1S, C2, C20orf203, C20orf96, C21orf58, C21orf91, C22orf23, C22orf39, C22orf46P,
C2CD2, C2CD2L, C2CD3, C2CD4A, C2CD4D, C2CD5, C2orf15, C2orf42, C2orf69, C2orf76, C2orf78, C2orf81, C2orf92, C3, C3orf36, C3orf38, C3orf49, C3orf52, C3orf80, C4BPA, C4BPB, C4orf33, C4orf36, C4orf46, C4orf50,
C4orf51, C4orf54, C5, C5AR1, C5AR2, C5orf15, C5orf22, C5orf24, C5orf34, C5orf46, C5orf47, C5orf58, C5orf63, C5orf67, C6, C6orf118, C6orf120, C6orf132, C6orf141, C6orf15, C6orf163, C6orf47, C6orf52, C6orf62, C6orf89,
C7orf25, C7orf57, C8A, C8B, C8G, C8orf33, C8orf34, C8orf44, C8orf58, C8orf76, C8orf82, C9, C9orf152, C9orf40, C9orf43, C9orf72, C9orf78, C9orf85, CA1, CA10, CA11, CA12, CA13, CA14, CA2,
CA5B, CA8, CAAP1, CAB39, CAB39L, CABCOCO1, CABIN1, CABLES1, CABLES2, CABP1, CABP4, CABYR, CACFD1, CACHD1, CACNA1A, CACNA1C, CACNA1D, CACNA1G, CACNA2D1, CACNA2D2, CACNA2D4, CACNB1, CACNB3, CACNB4, CACNG2,
CACNG8, CACTIN, CACUL1, CACYBP, CADM2, CADPS, CADPS2, CAGE1, CALB1, CALB2, CALCOCO1, CALCOCO2, CALCR, CALD1, CALHM2, CALHM3, CALHM4, CALHM5, CALHM6, CALM1, CALM2, CALM3, CALML4, CALML6, CALR,
CALR3, CALU, CALY, CAMK1G, CAMK2B, CAMK2D, CAMK2G, CAMK2N1, CAMK2N2, CAMKK1, CAMKK2, CAMKMT, CAMKV, CAMLG, CAMSAP1, CAMSAP2, CAMTA1, CAMTA2, CAND1, CANT1, CANX, CAP1, CAP2, CAPG, CAPN1,
CAPN10, CAPN12, CAPN15, CAPN2, CAPN5, CAPN7, CAPN8, CAPNS1, CAPRIN1, CAPRIN2, CAPS2, CAPZA1, CAPZA2, CAPZB, CARD10, CARD11, CARD14, CARD19, CARD6, CARD8, CARD9, CARHSP1, CARINH, CARM1, CARMIL1,
CARMIL2, CARNMT1, CARS1, CARS2, CARTPT, CASC3, CASD1, CASKIN1, CASKIN2, CASP10, CASP14, CASP2, CASP3, CASP4, CASP5, CASP6, CASP7, CASP8, CASP9, CASS4, CAST, CASTOR1, CASZ1, CAT, CATIP,
CATSPER4, CATSPERB, CATSPERD, CATSPERE, CATSPERG, CATSPERQ, CAV1, CAV2, CAVIN1, CAVIN2, CAVIN3, CAVIN4, CBARP, CBFA2T2, CBFA2T3, CBFB, CBL, CBLB, CBLC, CBLL1, CBLN2, CBLN3, CBR3, CBR4, CBX1,
CBX2, CBX3, CBX4, CBX5, CBX6, CBX7, CBX8, CBY1, CC2D1A, CC2D1B, CC2D2B, CCAR1, CCAR2, CCDC102A, CCDC102B, CCDC106, CCDC107, CCDC112, CCDC117, CCDC12, CCDC121, CCDC124, CCDC125, CCDC126, CCDC127,
CCDC136, CCDC137, CCDC138, CCDC14, CCDC141, CCDC142, CCDC144NL, CCDC146, CCDC148, CCDC15, CCDC150, CCDC157, CCDC159, CCDC163, CCDC170, CCDC171, CCDC174, CCDC178, CCDC18, CCDC180, CCDC181, CCDC183, CCDC184, CCDC186, CCDC190,
CCDC191, CCDC192, CCDC196, CCDC198, CCDC22, CCDC24, CCDC25, CCDC28A, CCDC28A-AS1, CCDC3, CCDC30, CCDC32, CCDC33, CCDC38, CCDC40, CCDC43, CCDC47, CCDC50, CCDC51, CCDC57, CCDC59, CCDC6, CCDC60, CCDC61, CCDC62,
CCDC66, CCDC69, CCDC71, CCDC71L, CCDC74A, CCDC77, CCDC78, CCDC80, CCDC82, CCDC83, CCDC85A, CCDC85C, CCDC86, CCDC88A, CCDC88B, CCDC88C, CCDC89, CCDC9, CCDC90B, CCDC91, CCDC92, CCDC97, CCDC9B, CCHCR1, CCKBR,
CCL15, CCL15-CCL14, CCL17, CCL2, CCL20, CCL24, CCL26, CCL27, CCL28, CCM2, CCM2L, CCN1, CCN2, CCN6, CCNA2, CCNB1, CCNB2, CCNB3, CCNC, CCND1, CCND3, CCNDBP1, CCNE1, CCNE2, CCNG1,
CCNG2, CCNH, CCNI, CCNI2, CCNJ, CCNJL, CCNK, CCNL1, CCNL2, CCNO, CCNP, CCNQ, CCNT1, CCNT2, CCNY, CCNYL1, CCP110, CCPG1, CCR1, CCR10, CCR2, CCR3, CCR5, CCR6, CCRL2,
CCS, CCSAP, CCSER1, CCSER2, CCT2, CCT3, CCT4, CCT5, CCT6A, CCT6B, CCT7, CCT8, CCZ1, CCZ1B, CD109, CD151, CD163L1, CD164, CD200, CD207, CD22, CD24, CD274, CD276, CD2AP,
CD2BP2, CD300LG, CD320, CD34, CD36, CD37, CD3D, CD4, CD40, CD44, CD46, CD47, CD55, CD59, CD6, CD63, CD69, CD70, CD72, CD74, CD81, CD82, CD99, CD99L2, CDA,
CDC123, CDC14A, CDC14B, CDC16, CDC20, CDC23, CDC25A, CDC25B, CDC25C, CDC26, CDC27, CDC34, CDC37, CDC37L1, CDC40, CDC42, CDC42BPA, CDC42BPB, CDC42BPG, CDC42EP1, CDC42EP2, CDC42EP3, CDC42EP4, CDC42EP5, CDC42SE1,
CDC42SE2, CDC45, CDC50A, CDC5L, CDC6, CDC7, CDC73, CDCA2, CDCA4, CDCA5, CDCA7, CDCA7L, CDCA8, CDCP1, CDCP2, CDH1, CDH10, CDH11, CDH12, CDH18, CDH2, CDH20, CDH22, CDH23, CDH24,
CDH26, CDH3, CDH5, CDHR2, CDHR3, CDIN1, CDIP1, CDIPT, CDK1, CDK10, CDK11A, CDK11B, CDK12, CDK13, CDK14, CDK15, CDK16, CDK17, CDK18, CDK19, CDK2, CDK2AP1, CDK3, CDK4, CDK5,
CDK5R1, CDK5RAP1, CDK5RAP2, CDK5RAP3, CDK6, CDK7, CDK8, CDK9, CDKAL1, CDKL1, CDKL3, CDKL4, CDKL5, CDKN1A, CDKN1B, CDKN2A, CDKN2AIP, CDKN2B, CDKN2C, CDKN2D, CDKN3, CDNF, CDON, CDPF1, CDR2,
CDRT4, CDS1, CDS2, CDT1, CDV3, CDX1, CDX2, CDYL, CEACAM1, CEACAM19, CEACAM6, CEBPA, CEBPD, CEBPG, CEBPZ, CEBPZOS, CECR2, CELA2A, CELA3B, CELF1, CELF3, CELF4, CELF5, CELSR1, CELSR2,
CELSR3, CEMIP, CEMIP2, CEMP1, CENATAC, CENPA, CENPB, CENPBD1P, CENPC, CENPE, CENPF, CENPH, CENPI, CENPK, CENPL, CENPM, CENPN, CENPO, CENPP, CENPQ, CENPS, CENPS-CORT, CENPT, CENPU, CENPV,
CENPW, CENPX, CEP104, CEP112, CEP120, CEP126, CEP128, CEP131, CEP135, CEP15, CEP152, CEP162, CEP164, CEP170, CEP170B, CEP19, CEP192, CEP20, CEP250, CEP290, CEP295, CEP350, CEP43, CEP44, CEP57,
CEP57L1, CEP63, CEP70, CEP72, CEP76, CEP78, CEP83, CEP85, CEP89, CEP95, CEP97, CEPT1, CER1, CERCAM, CERK, CERS2, CERS4, CERS5, CERT1, CES1, CES2, CES4A, CETN2, CETN3, CFAP119,
CFAP157, CFAP184, CFAP20, CFAP206, CFAP20DC, CFAP210, CFAP251, CFAP276, CFAP298, CFAP298-TCP10L, CFAP299, CFAP300, CFAP36, CFAP410, CFAP418, CFAP44, CFAP45, CFAP46, CFAP52, CFAP54, CFAP57, CFAP58, CFAP61, CFAP65, CFAP68,
CFAP69, CFAP73, CFAP74, CFAP77, CFAP90, CFAP96, CFAP97, CFAP97D1, CFAP99, CFB, CFD, CFDP1, CFH, CFHR4, CFHR5, CFI, CFL1, CFL2, CFLAR, CGB7, CGGBP1, CGN, CGNL1, CGRRF1, CHAC1,
CHAC2, CHADL, CHAF1A, CHAF1B, CHAMP1, CHAT, CHCHD10, CHCHD2, CHCHD3, CHCHD4, CHCHD5, CHCHD6, CHCHD7, CHCT1, CHD1, CHD1L, CHD2, CHD3, CHD4, CHD6, CHD7, CHD8, CHD9, CHDH, CHEK1,
CHEK2, CHERP, CHFR, CHI3L1, CHI3L2, CHIC2, CHID1, CHIT1, CHKA, CHKB, CHKB-CPT1B, CHLSN, CHM, CHML, CHMP1A, CHMP1B, CHMP2A, CHMP2B, CHMP3, CHMP4A, CHMP4B, CHMP4C, CHMP5, CHMP6, CHMP7,
CHN1, CHN2, CHODL, CHORDC1, CHP1, CHPF, CHPT1, CHRAC1, CHRD, CHRNA1, CHRNA2, CHRNA3, CHRNA6, CHRNA7, CHRNA9, CHRNB1, CHRNB2, CHRNB4, CHRNE, CHST11, CHST12, CHST13, CHST15, CHST3, CHST4,
CHST8, CHST9, CHSY1, CHTF18, CHTF8, CHTOP, CHUK, CHURC1, CHURC1-FNTB, CIAO1, CIAO2A, CIAO2B, CIAO3, CIAPIN1, CIART, CIB2, CIB4, CIBAR1, CIDEB, CIITA, CIMAP1B, CIMAP3, CIMIP2B, CIMIP2C, CIMIP5,
CIMIP6, CINP, CIP2A, CIPC, CIRBP, CIROZ, CISD1, CISD2, CISD3, CISH, CIT, CITED2, CITED4, CIZ1, CKAP4, CKAP5, CKB, CKLF-CMTM1, CKS1B, CKS2, CLASP1, CLASP2, CLASRP, CLBA1, CLC,
CLCC1, CLCF1, CLCN2, CLCN3, CLCN4, CLCN5, CLCN6, CLCN7, CLCNKA, CLCNKB, CLDN1, CLDN12, CLDN14, CLDN15, CLDN16, CLDN22, CLDN23, CLDN24, CLDN3, CLDN4, CLDN6, CLDN7, CLDN8, CLDND1, CLDND2,
CLEC10A, CLEC14A, CLEC16A, CLEC19A, CLEC2A, CLEC2B, CLEC2D, CLEC3A, CLEC7A, CLGN, CLHC1, CLIC1, CLIC3, CLIC4, CLIC5, CLIP1, CLIP2, CLIP4, CLK1, CLK2, CLK3, CLK4, CLMB, CLMN, CLN3,
CLN5, CLN6, CLN8, CLNK, CLNS1A, CLOCK, CLP1, CLPB, CLPP, CLPSL1, CLPTM1, CLPTM1L, CLPX, CLSPN, CLSTN1, CLSTN3, CLTA, CLTB, CLTC, CLTCL1, CLU, CLUH, CLUL1, CLYBL, CMAS,
CMC2, CMC4, CMIP, CMKLR2, CMPK1, CMPK2, CMSS1, CMTM3, CMTM4, CMTM7, CMTM8, CMTR1, CMTR2, CNBD2, CNDP2, CNEP1R1, CNGA1, CNGA3, CNGA4, CNGB1, CNIH1, CNIH2, CNIH3, CNIH4, CNKSR1,
CNKSR3, CNN1, CNN2, CNN3, CNNM2, CNNM3, CNOT1, CNOT10, CNOT11, CNOT12, CNOT2, CNOT3, CNOT4, CNOT6, CNOT6L, CNOT7, CNOT8, CNOT9, CNP, CNPPD1, CNPY2, CNPY4, CNR1, CNRIP1, CNST,
CNTD1, CNTLN, CNTN1, CNTN3, CNTN4, CNTN6, CNTNAP1, CNTNAP2, CNTNAP4, CNTRL, CNTROB, COA1, COA4, COA5, COA6, COA7, COA8, COASY, COBLL1, COG1, COG2, COG3, COG4, COG5, COG6,
COG7, COG8, COIL, COL11A1, COL12A1, COL16A1, COL18A1, COL1A1, COL1A2, COL20A1, COL25A1, COL27A1, COL2A1, COL3A1, COL4A2, COL4A3, COL4A4, COL4A5, COL4A6, COL5A1, COL5A2, COL6A2, COL7A1, COL8A1, COL9A2,
COL9A3, COLEC10, COLEC11, COLGALT1, COLQ, COMMD1, COMMD10, COMMD2, COMMD3, COMMD3-BMI1, COMMD4, COMMD5, COMMD6, COMMD7, COMMD8, COMMD9, COMT, COMTD1, COP1, COPA, COPB1, COPB2, COPE, COPG2, COPRS,
COPS2, COPS3, COPS4, COPS5, COPS6, COPS7A, COPS7B, COPS8, COPS9, COPZ1, COPZ2, COQ10B, COQ2, COQ3, COQ4, COQ5, COQ6, COQ7, COQ8A, COQ8B, COQ9, CORIN, CORO1B, CORO1C, CORO2A,
CORO2B, CORO6, CORO7, CORO7-PAM16, COTL1, COX10, COX11, COX14, COX15, COX16, COX17, COX19, COX20, COX4I1, COX5A, COX5B, COX6A1, COX6B2, COX6C, COX7A2, COX7A2L, COX7B, COX7C, COX8A, COXFA4,
COXFA4L2, COXFA4L3, CP, CPA1, CPA2, CPA3, CPA4, CPAP, CPB2, CPD, CPE, CPEB2, CPEB3, CPEB4, CPED1, CPLANE2, CPLX2, CPN2, CPNE1, CPNE2, CPNE3, CPNE4, CPNE8, CPNE9, CPOX,
CPPED1, CPQ, CPS1, CPSF1, CPSF2, CPSF3, CPSF4, CPSF4L, CPT1A, CPT1B, CPT1C, CPT2, CPTP, CPVL, CPZ, CRACD, CRACDL, CRACR2A, CRACR2B, CRADD, CRAMP1, CRAT, CRB1, CRB2, CRB3,
CRBN, CRCP, CREB1, CREB3, CREB3L1, CREB3L2, CREB3L3, CREB3L4, CREB5, CREBBP, CREBL2, CREBRF, CREBZF, CREG1, CRELD1, CRELD2, CREM, CRHR1, CRIM1, CRIP1, CRIPAK, CRIPT, CRIPTO, CRISP3, CRISPLD1,
CRISPLD2, CRK, CRKL, CRLF3, CRLS1, CRNKL1, CRNN, CROCC, CROT, CRPPA, CRTAM, CRTAP, CRTC1, CRTC2, CRTC3, CRY1, CRY2, CRYAB, CRYBA2, CRYBG1, CRYBG2, CRYBG3, CRYGC, CRYGS, CRYM,
CRYZ, CRYZL1, CS, CSAD, CSDC2, CSDE1, CSE1L, CSF1, CSF1R, CSF2, CSF2RA, CSF2RB, CSF3R, CSGALNACT1, CSGALNACT2, CSK, CSKMT, CSMD2, CSN3, CSNK1A1, CSNK1D, CSNK1E, CSNK1G2, CSNK1G3, CSNK2A1,
CSNK2A2, CSNK2B, CSPG4, CSPP1, CSRNP1, CSRNP2, CSRNP3, CSRP2, CST3, CST5, CST6, CST9, CSTA, CSTB, CSTF1, CSTF2T, CSTF3, CSTPP1, CT62, CTBP1, CTBP2, CTBS, CTCFL, CTDNEP1, CTDP1,
CTDSP1, CTDSP2, CTDSPL, CTDSPL2, CTF1, CTH, CTHRC1, CTIF, CTNNA1, CTNNAL1, CTNNB1, CTNNBIP1, CTNNBL1, CTNND1, CTNS, CTPS1, CTPS2, CTR9, CTRL, CTSA, CTSB, CTSC, CTSD, CTSE, CTSH,
CTSK, CTSL, CTSO, CTSS, CTSV, CTSZ, CTTN, CTTNBP2, CTTNBP2NL, CTU1, CTU2, CTXN2, CUEDC1, CUEDC2, CUL1, CUL2, CUL3, CUL4A, CUL4B, CUL5, CUL7, CUL9, CUTA, CUTC, CUX1,
CUZD1, CWC15, CWC22, CWC25, CWC27, CWF19L1, CWF19L2, CXCL1, CXCL12, CXCL13, CXCL16, CXCL2, CXCL5, CXCL6, CXCL8, CXCR4, CXCR6, CXXC1, CXXC5, CYB561, CYB561A3, CYB561D1, CYB561D2, CYB5A, CYB5B,
CYB5D1, CYB5D2, CYB5R1, CYB5R2, CYB5R3, CYB5R4, CYB5R5, CYBA, CYBC1, CYBRD1, CYC1, CYCS, CYFIP1, CYFIP2, CYGB, CYLD, CYP11A1, CYP17A1, CYP19A1, CYP1A1, CYP1B1, CYP21A2, CYP26B1, CYP27A1, CYP27B1,
CYP2J2, CYP2R1, CYP2S1, CYP2U1, CYP2W1, CYP39A1, CYP3A43, CYP46A1, CYP4A11, CYP4B1, CYP4F11, CYP4F12, CYP4F3, CYP4F8, CYP4V2, CYP51A1, CYP7A1, CYP7B1, CYREN, CYRIB, CYS1, CYTH1, CYTH2, CYTH3, CZIB,
D2HGDH, DAAM1, DAB1, DAB2, DAB2IP, DACH1, DACT1, DACT2, DACT3, DAG1, DAGLB, DALRD3, DAP, DAP3, DAPK1, DAPK2, DAPK3, DAPL1, DAPP1, DARS1, DARS2, DAW1, DAXX, DAZAP1, DAZAP2,
DBF4, DBF4B, DBI, DBN1, DBNDD1, DBNDD2, DBNL, DBP, DBT, DBX2, DCAF1, DCAF11, DCAF12, DCAF13, DCAF15, DCAF17, DCAF5, DCAF6, DCAF7, DCAF8, DCAKD, DCBLD1, DCBLD2, DCK, DCLK3,
DCLRE1A, DCLRE1B, DCLRE1C, DCN, DCP1A, DCP1B, DCP2, DCPH1, DCPS, DCST2, DCSTAMP, DCTD, DCTN1, DCTN2, DCTN4, DCTN5, DCTN6, DCTPP1, DCUN1D1, DCUN1D2, DCUN1D3, DCUN1D4, DCUN1D5, DCXR, DDAH1,
DDAH2, DDB1, DDB2, DDC, DDHD1, DDHD2, DDI2, DDIT3, DDIT4, DDOST, DDR1, DDR2, DDX1, DDX10, DDX11, DDX17, DDX18, DDX19A, DDX19B, DDX21, DDX24, DDX27, DDX31, DDX39A, DDX39B,
DDX3X, DDX41, DDX42, DDX43, DDX46, DDX47, DDX49, DDX5, DDX50, DDX51, DDX52, DDX54, DDX55, DDX56, DDX59, DDX6, DDX60L, DEAF1, DECR1, DECR2, DEDD, DEDD2, DEF6, DEF8, DEFB121,
DEFB124, DEGS1, DEGS2, DEK, DELE1, DEMA1, DENND10, DENND11, DENND1A, DENND1B, DENND1C, DENND2B, DENND2C, DENND2D, DENND3, DENND4A, DENND4B, DENND4C, DENND5A, DENND6A, DENND6B, DENR, DEPDC1, DEPDC1B, DEPDC4,
DEPDC5, DEPP1, DEPTOR, DERA, DERL1, DERL2, DERPC, DESI1, DESI2, DET1, DEXI, DFFA, DGAT1, DGAT2, DGCR6L, DGCR8, DGKA, DGKB, DGKD, DGKE, DGKG, DGKI, DGKQ, DGKZ, DGLUCY,
DGUOK, DHCR24, DHCR7, DHDDS, DHFR, DHFR2, DHODH, DHPS, DHRS1, DHRS12, DHRS13, DHRS2, DHRS3, DHRS4, DHRS7B, DHRSX, DHTKD1, DHX15, DHX16, DHX29, DHX30, DHX32, DHX33, DHX34, DHX35,
DHX36, DHX37, DHX38, DHX40, DHX8, DHX9, DIABLO, DIAPH1, DIAPH3, DICER1, DIDO1, DIO2, DIP2A, DIP2B, DIP2C-AS1, DIPK1A, DIPK1B, DIPK2A, DIRAS1, DIRAS2, DIRAS3, DIS3, DIS3L, DIS3L2, DISC1,
DISP2, DISP3, DIXDC1, DKC1, DKFZp313A047, DKFZp434P228, DKK1, DKK2, DKK3, DKKL1, DLAT, DLC1, DLD, DLEU1, DLG1, DLG2, DLG3, DLG4, DLG5, DLGAP1, DLGAP2, DLGAP4, DLGAP5, DLL1, DLL4,
DLST, DLX1, DLX2, DLX4, DMAC2L, DMAP1, DMC1, DMD, DMGDH, DMKN, DMPK, DMTF1, DMTN, DMWD, DMXL1, DMXL2, DNA2, DNAAF1, DNAAF10, DNAAF11, DNAAF19, DNAAF2, DNAAF3, DNAAF4, DNAAF5,
DNAAF8, DNAAF9, DNAH11, DNAH12, DNAH14, DNAH2, DNAH5, DNAH6, DNAH7, DNAH8, DNAI1, DNAI3, DNAI4, DNAJA1, DNAJA2, DNAJA3, DNAJA4, DNAJB1, DNAJB11, DNAJB12, DNAJB13, DNAJB14, DNAJB2, DNAJB4, DNAJB5,
DNAJB6, DNAJC1, DNAJC10, DNAJC11, DNAJC12, DNAJC13, DNAJC14, DNAJC16, DNAJC17, DNAJC18, DNAJC19, DNAJC2, DNAJC21, DNAJC25, DNAJC25-GNG10, DNAJC27, DNAJC3, DNAJC30, DNAJC4, DNAJC6, DNAJC7, DNAJC8, DNAJC9, DNAL1, DNAL4,
DNASE1, DNASE1L1, DNASE1L2, DNASE1L3, DNASE2, DNER, DNLZ, DNM1, DNM1L, DNM2, DNM3, DNMBP, DNMT1, DNMT3A, DNMT3L, DNPEP, DNPH1, DNTTIP1, DNTTIP2, DOC2A, DOCK10, DOCK4, DOCK5, DOCK6, DOCK7,
DOCK8, DOCK9, DOHH, DOK1, DOK2, DOK4, DOK6, DOK7, DOLK, DOLPP1, DONSON, DOP1B, DORIP1, DOT1L, DPAGT1, DPCD, DPEP1, DPEP2NB, DPEP3, DPF1, DPF2, DPF3, DPH1, DPH2, DPH3,
DPH5, DPH6, DPH7, DPM1, DPP3, DPP4, DPP6, DPP7, DPP8, DPP9, DPPA2, DPY19L1, DPY19L3, DPY19L4, DPYD, DPYSL2, DPYSL3, DQX1, DR1, DRAM1, DRAM2, DRAP1, DRAXIN, DRC10, DRC12,
DRC2, DRC3, DRC4, DRC7, DRC8, DRC9, DRD2, DRD3, DRG1, DRG2, DSC2, DSCAM, DSCAML1, DSCC1, DSCR4, DSCR8, DSE, DSG2, DSN1, DSP, DST, DSTN, DSTYK, DTD2, DTL,
DTNA, DTNB, DTNBP1, DTWD1, DTWD2, DTX1, DTX3L, DTX4, DTYMK, DUOX1, DUOX2, DUOXA1, DUS1L, DUS2, DUS3L, DUS4L, DUSP1, DUSP10, DUSP11, DUSP12, DUSP14, DUSP16, DUSP18, DUSP19, DUSP2,
DUSP21, DUSP22, DUSP23, DUSP26, DUSP28, DUSP29, DUSP3, DUSP4, DUSP5, DUSP6, DUSP7, DUSP8, DUSP9, DUT, DVL1, DVL2, DVL3, DXO, DYNC1H1, DYNC1I1, DYNC1I2, DYNC1LI1, DYNC1LI2, DYNC2H1, DYNC2I1,
DYNC2I2, DYNC2LI1, DYNLL1, DYNLL2, DYNLRB1, DYNLRB2, DYNLT1, DYNLT2, DYNLT2B, DYNLT4, DYRK1A, DYRK1B, DYRK2, DYRK3, DYRK4, DZANK1, DZIP1L, DZIP3, E2F1, E2F2, E2F3, E2F4, E2F5, E2F6, E2F7
